Organism: Caenorhabditis elegans
Source: Alliance of Genome Resources disease annotations
Evidence codes: IEA electronic annotation

Associated genes (7):
- exo-3 (DNA-(apurinic or apyrimidinic site) endonuclease;exodeoxyribonuclease III): implicated via orthology, IEA based on APEX1 (Hsa)
- F49B2.6 (Aminopeptidase): marker via orthology, IEA based on ERAP1 (Hsa), ERAP2 (Hsa), LNPEP (Hsa)
- gpx-3 (Glutathione peroxidase 3): marker via orthology, IEA based on GPX3 (Hsa)
- gpx-4 (Glutathione peroxidase): marker via orthology, IEA based on GPX3 (Hsa)
- gpx-5 (Glutathione peroxidase): marker via orthology, IEA based on GPX3 (Hsa)
- let-2 (Collagen alpha-2(IV) chain): marker via orthology, IEA based on COL4A2 (Hsa)
- sma-6 (Serine/threonine-protein kinase receptor sma-6): marker via orthology, IEA based on ACVR1 (Hsa)

Further genes annotated to more specific terms (1):
- let-23 (Receptor tyrosine-protein kinase let-23;receptor protein-tyrosine kinase)

Disease: severe pre-eclampsia
A pre-eclampsia that has symptom at least one of the following: SBP of 160mm HG or higher or DPB of 110mm HG or higher on 2 occasions at least 6 hours apart, proteinuria more than 5g in a 24-hour collection, pulmonary edema or cyanosis, oliguria, persistent headaches, epigastric pain and/or impaired liver function, thrombocytopenia, oligohydramnios, decreased fetal growth or placental abruption.
Identifier: DOID:13129
Synonyms: antepartum severe pre-eclampsia; postpartum severe pre-eclampsia; severe preeclampsia; severe pre-eclampsia, with delivery
Parent terms: is a pre-eclampsia
Child terms with annotated genes: HELLP syndrome (1)
